# carnitine biosynthetic process

Organism: Xenopus laevis
Source: Gene Ontology annotations
Aspect: biological process
Evidence codes: IEA electronic annotation

The chemical reactions and pathways resulting in the formation of carnitine (hydroxy-trimethyl aminobutyric acid), a compound that participates in the transfer of acyl groups across the inner mitochondrial membrane.

Genes annotated directly (3):
- tmlhe.S (trimethyllysine hydroxylase, epsilon S homeolog): acts upstream of or within, IEA
- tmlhe.L (trimethyllysine hydroxylase, epsilon L homeolog): acts upstream of or within, IEA
- bbox1.S (butyrobetaine (gamma), 2-oxoglutarate dioxygenase (gamma-butyrobetaine hydroxylase) 1 S homeolog): acts upstream of or within, IEA

Identifier: GO:0045329
Synonyms: carnitine anabolism; carnitine biosynthesis; carnitine formation; carnitine synthesis; vitamin Bt biosynthesis; vitamin Bt biosynthetic process
Parent terms: is a amino-acid betaine biosynthetic process; is a carnitine metabolic process
